GO term: metal ion transmembrane transporter activity
Species: Dictyostelium discoideum
Database: Gene Ontology annotations
Description: Enables the transfer of metal ions from one side of a membrane to the other.
Identifier: GO:0046873
Parent terms: is a monoatomic cation transmembrane transporter activity
Child terms with annotated genes: potassium ion transmembrane transporter activity (12); sodium ion transmembrane transporter activity (3); calcium ion transmembrane transporter activity (21); magnesium ion transmembrane transporter activity (7); transition metal ion transmembrane transporter activity (30); metal cation:monoatomic cation antiporter activity (7)
Aspect: molecular function
Evidence codes: IEA electronic annotation

Genes annotated directly: enables, IEA (13):
DDB_G0271672, DDB_G0273091, DDB_G0273809, DDB_G0275815, DDB_G0278047, DDB_G0281921, DDB_G0286043, DDB_G0291384, nramp1, zntA, zntB, zntC, zntD

Further genes annotated to more specific terms (57):
atp7a, CAX1, DDB_G0267924, DDB_G0268810, DDB_G0269332, DDB_G0269590, DDB_G0269864, DDB_G0270160, DDB_G0270186, DDB_G0272999, DDB_G0273235, DDB_G0273675, DDB_G0275169, DDB_G0275813, DDB_G0275951, DDB_G0277181, DDB_G0278609, DDB_G0278675, DDB_G0279065, DDB_G0281489, DDB_G0281877, DDB_G0282067, DDB_G0283629, DDB_G0284605, DDB_G0285545,
DDB_G0285587, DDB_G0286429, DDB_G0286639, DDB_G0287617, DDB_G0287959, DDB_G0288055, DDB_G0289105, DDB_G0289473, DDB_G0289707, DDB_G0289715, DDB_G0289985, DDB_G0290253, DDB_G0291141, DDB_G0291275, DDB_G0292412, DDB_G0292830, ionA, iplA, kcnma1, mcfE, mcfF, mcfU, mmgt, nhe1, p2xA,
p2xB, p2xC, p2xD, p2xE, p80, patA, potA
